# stomatitis

Organism: Homo sapiens
Source: Harmonizome dataset DISEASES Text-mining Gene-Disease Association Evidence Scores
Set type: disease
Association: gene-disease associations from automated text-mining of biomedical literature
Measurement: association by text-mining

Genes (234):
MTOR, CDH3, DPYD, YIPF5, SEC31B, TYMS, SEC31A, CDAN1, MTX3, CD79A, HLA-B, EGFR, FAP, SEC13, NUBPL, CD4, PPP6R1, CSF3, MVK, IFNA1, MTX1, WDR13, COPE, AHCY, UBXN1,
MEFV, DHFR, RPP38, BRDT, CST1, RPP30, PPL, MX1, HVCN1, LYZ, ERBB2, CSF2, UCKL1, ALB, IFNA2, UCK1, IGLV2-14, RHPN2, UCK2, CA6, CRP, MMP8, SMARCAD1, REV3L, TNFRSF1A,
DAND5, AURKB, SEC24B, LMBRD1, CR1, PAF1, OTP, IL2, GCG, JPT1, ERVW-1, RHOU, DLL1, STATH, HSPG2, LTF, DSC2, F11R, GLYATL1, PSTPIP1, KIR2DS4, NVL, TNF, ASRGL1, TOP1,
IGLL5, GCNA, TYMP, NEDD4, ICAM5, EMC3, RNASET2, GLYAT, CLTB, MAPRE2, C9, ARHGEF19, TXK, TFEC, ERBB4, ISG15, GOSR2, CR2, KRAS, SLC23A2, NRAS, DCLK3, HLA-A, ALLC, HRAS,
HTR3A, ERF, IL1RN, CXCR1, CCR5, RNASEH2A, EVPL, SLC5A7, GPX5, GPX4, FGF7, HSPD1, GPX1, SLC23A1, MTO1, CD8B, CAT, GOT1, ERBB3, TP63, ALPG, ALPP, BANF1, ALPL, HSPB7,
KRT75, ADK, GOT2, NLRP3, GART, IL1B, SPAG7, RNPEP, CCNT1, IFNG, COL7A1, IL21, IL13RA1, SEPTIN1, IKZF3, ASMT, FTH1, AKT1, ALYREF, IL10, NCS1, NXN, ANGPTL7, FSCN2, IL18RAP,
IL3, FERMT1, TF, TNFRSF1B, CCNG2, MINK1, SOD2, C1QB, MYO1G, EPS15, STOM, ADSS2, SPTBN1, ATP12A, ATP4A, PDS5B, ITGAM, AANAT, NME1, ZC3H12D, IGLV5-52, DCK, FTL, SLC19A1, POLK,
MMD, MGP, NDUFS4, NSF, SMARCA2, UPP1, TMEM51, CXCL10, DCXR, MPO, REV1, CD72, PTPN1, LAMP3, CGB7, CGB5, KLK3, TPRG1L, CAPNS1, CYP4V2, GNRH1, AR, CGB3, CGB8, SKAP2,
LHCGR, HES5, CEACAM8, TCN2, SERPINB6, PPIA, CST3, ABO, SCN10A, EVL, CD68, AIM2, NOL3, SLC18A3, TP53, HGS, RDH11, TRH, HLA-C, KCNAB2, PRL, CD69, FGF2, S100A12, RBPJ,
PON1, DSG3, CCL3, LPO, PGR, ATR, TLR1, OR10T2, HLA-E
